HEYL (hes related family bHLH transcription factor with YRPW motif like) (part 1 of 2)
Homo sapiens, TFLink, small- and large-scale evidence

Targets (3936):
AAAS, AACS, AAGAB, AAK1, AAMDC, AAR2, AARS2, AARSD1, AASDH, ABCA7, ABCB10, ABCB7, ABCC3, ABCC5, ABCE1, ABCF1, ABHD10, ABHD11, ABHD14A, ABHD14A-ACY1, ABHD14B, ABHD17B, ABHD5, ABI1, ABITRAM,
ABLIM2, ABR, ABRAXAS2, ABT1, ACAA1, ACAA2, ACAD8, ACADVL, ACAT2, ACBD4, ACD, ACER2, ACHE, ACLY, ACOT7, ACP2, ACSS2, ACTA2, ACTB, ACTL6A, ACTMAP, ACTR10, ACTR1B, ACTR6, ACY1,
ADAM10, ADAM11, ADAM15, ADAM22, ADAM9, ADAMTSL5, ADAP1, ADAP2, ADAR, ADAT1, ADCK5, ADCY9, ADGRE2, ADGRE5, ADGRG6, ADH5, ADI1, ADIPOR2, ADK, ADM, ADPGK, ADPRM, ADRM1, ADSL, ADSS2,
AEBP2, AFAP1L1, AFF4, AFG1L, AFG2B, AFG3L2, AFTPH, AGAP1, AGBL3, AGL, AGO3, AGPAT1, AGPAT5, AHCY, AHCYL1, AHCYL2, AHDC1, AHI1, AHR, AHRR, AHSA1, AIDA, AIMP2, AIRIM, AJUBA,
AKAP1, AKAP8L, AKIRIN2, AKR1A1, AKR1D1, ALAD, ALDH2, ALDH3B1, ALDH6A1, ALDOA, ALG1, ALG14, ALG2, ALG5, ALG8, ALKBH1, ALKBH5, ALKBH6, ALKBH7, ALKBH8, AMACR, AMBRA1, AMD1, AMN, AMOTL2,
ANAPC1, ANAPC10, ANAPC13, ANAPC16, ANAPC7, ANGEL2, ANKLE2, ANKMY1, ANKRA2, ANKRD11, ANKRD12, ANKRD13A, ANKRD13C-DT, ANKRD17, ANKRD24, ANKRD26, ANKRD27, ANKRD46, ANKRD52, ANKRD54, ANKS1A, ANKS3, ANKS6, ANO10, ANO6,
ANXA2, ANXA3, ANXA4, AOAH, AOPEP, AP1AR, AP1G1, AP1G2, AP1M2, AP1S1, AP2A1, AP3M2, AP3S1, AP3S2, AP4E1, AP4M1, AP5M1, AP5Z1, APBA3, APBB2, APBB3, APC, APH1A, APH1B, API5,
APIP, APLP1, APMAP, APOL2, APOO, APP, APPBP2, APRT, APTX, AQP6, AR, ARAF, ARAP1, ARB2A, AREG, ARF3, ARFIP2, ARHGAP1, ARHGAP11B, ARHGAP12, ARHGAP19, ARHGAP21, ARHGAP26, ARHGAP27, ARHGAP5,
ARHGEF1, ARHGEF12, ARHGEF28, ARID1A, ARID4B, ARID5B, ARIH1, ARK2N, ARL1, ARL14EP, ARL15, ARL2, ARL2-SNX15, ARL2BP, ARL3, ARL4A, ARL5A, ARL5B, ARL6IP1, ARLN, ARMC10, ARMC2, ARMC6, ARMH1, ARNT,
ARPC1A, ARPC3, ARPC4, ARPC4-TTLL3, ARPC5, ARPP19, ARRB1, ARRB2, ARRDC1, ARRDC2, ARRDC3, ARRDC4, ARSJ, ARSK, ASAH2B, ASB1, ASCC1, ASDURF, ASF1A, ASF1B, ASIC1, ASMTL, ASNS, ASNSD1, ASPH,
ASTE1, ATAD2, ATAD3A, ATAT1, ATF2, ATF5, ATF6B, ATF7, ATF7-NPFF, ATG10, ATG101, ATG12, ATG13, ATG16L2, ATG4C, ATG7, ATL2, ATMIN, ATN1, ATOX1, ATP10B, ATP10D, ATP13A3, ATP13A4, ATP23,
ATP2A2, ATP2B1, ATP2C2, ATP5F1A, ATP5F1D, ATP5IF1, ATP5MC1, ATP5MG, ATP5MJ, ATP5MK, ATP5PO, ATP6V0B, ATP6V1E2, ATP6V1F, ATP6V1G1, ATP8A1, ATP8B1, ATP8B3, ATPAF2, ATR, ATRIP, ATXN2L, ATXN7L1, ATXN7L2, AUP1,
AURKB, AVL9, AVPI1, AXL, B3GNT3, B4GALT2, B4GALT3, B4GALT6, B4GALT7, B4GAT1, B9D1, BABAM2, BACE1, BACH1, BAD, BAG4, BAHCC1, BAIAP2L2, BANF1, BANP, BAP18, BARX2, BAZ1B, BAZ2A, BAZ2B,
BBC3, BBIP1, BBS2, BBS9, BCAR3, BCDIN3D, BCKDHA, BCL11A, BCL2, BCL2L1, BCL2L2, BCORL1, BCS1L, BDH2, BDP1, BECN1, BFAR, BHLHE41, BIRC3, BLCAP, BLOC1S3, BLOC1S4, BLOC1S5, BLOC1S5-TXNDC5, BLTP3B,
BLVRB, BLZF1, BMF, BMP4, BMS1, BNIP3L, BOD1L1, BOLA1, BORA, BORCS8, BPGM, BPHL, BRAF, BRAT1, BRCA1, BRD2, BRF1, BRF2, BRI3, BRIX1, BRMS1, BRMS1L, BROX, BSCL2, BTBD10,
BTC, BTF3, BTF3L4, BTG1, BTN2A2, BTN3A2, BTRC, BUB1, BUD13, BUD23, BYSL, BZW1, C10orf143, C11orf24, C12orf43, C12orf60, C12orf76, C17orf100, C17orf67, C18orf54, C19orf25, C19orf38, C19orf44, C19orf53, C1D,
C1GALT1, C1orf105, C1QL4, C1QTNF6, C22orf23, C22orf46P, C2CD3, C2CD4A, C2orf15, C2orf42, C2orf68, C2orf92, C3orf52, C4orf36, C5orf24, C6orf120, C6orf132, C6orf141, C6orf52, C6orf62, C6orf89, C7orf25, C9orf72, C9orf85, CA11,
CA13, CA5B, CAAP1, CAB39L, CABIN1, CABP1, CACNA2D4, CACNB3, CACTIN, CACUL1, CACYBP, CADM1, CADM4, CADPS2, CAGE1, CALCOCO2, CALM1, CALM2, CALM3, CALR3, CAMSAP2, CANT1, CANX, CAP1, CAPG,
CAPN1, CAPN10, CAPN7, CAPRIN2, CAPZA1, CAPZA2, CAPZB, CARNMT1, CARS2, CASC3, CASP3, CASP6, CASP7, CATSPERD, CAV1, CBFB, CBX8, CCAR2, CCDC102B, CCDC112, CCDC12, CCDC124, CCDC125, CCDC126, CCDC138,
CCDC142, CCDC146, CCDC15, CCDC159, CCDC163, CCDC167, CCDC171, CCDC174, CCDC18, CCDC191, CCDC25, CCDC28A, CCDC28A-AS1, CCDC30, CCDC32, CCDC40, CCDC47, CCDC51, CCDC61, CCDC66, CCDC71L, CCDC77, CCDC87, CCDC88A, CCDC9,
CCDC90B, CCDC91, CCHCR1, CCL15, CCL15-CCL14, CCM2, CCNB1IP1, CCNB2, CCND2, CCND3, CCNDBP1, CCNE1, CCNG1, CCNJL, CCNL1, CCNL2, CCNT1, CCNT2, CCR10, CCS, CCSER1, CCT2, CCT3, CCT4, CCT6A,
CCT6B, CCT7, CCT8, CD164, CD200, CD276, CD55, CD82, CDC123, CDC14A, CDC14B, CDC23, CDC25C, CDC26, CDC27, CDC42SE1, CDC50A, CDC73, CDCA2, CDCA7L, CDCA8, CDH3, CDHR3, CDIPT, CDK12,
CDK16, CDK18, CDK19, CDK2, CDK20, CDK5, CDK6, CDKL3, CDKN1B, CDKN2AIP, CDKN2C, CDKN3, CDS2, CEACAM7, CEMIP, CEMP1, CENATAC, CENPE, CENPL, CENPM, CENPN, CENPP, CENPQ, CENPT, CENPU,
CEP120, CEP128, CEP135, CEP250, CEP41, CEP44, CEP57, CEP63, CEP68, CEP78, CEP85, CEP97, CEPT1, CERT1, CES2, CFAP20, CFAP210, CFAP298, CFAP298-TCP10L, CFAP36, CFAP410, CFAP61, CFAP69, CFAP70, CFL1,
CHAC1, CHCHD1, CHCHD10, CHCHD2, CHCHD3, CHCHD5, CHD1, CHD4, CHD8, CHD9, CHEK2, CHERP, CHLSN, CHM, CHMP1B, CHMP2A, CHMP2B, CHMP3, CHMP4A, CHMP4B, CHMP4C, CHRAC1, CHTOP, CHUK, CHURC1,
CHURC1-FNTB, CIAO2B, CIAPIN1, CIB1, CIC, CIDEB, CILK1, CIMIP5, CIPC, CIRBP, CISD2, CISH, CKAP2, CKLF, CKLF-CMTM1, CLASP1, CLASRP, CLCN3, CLDN12, CLDN4, CLDN7, CLHC1, CLK1, CLN3, CLN6,
CLPB, CLPTM1, CLTA, CMBL, CMC1, CMC2, CMPK1, CMTM8, CNBD2, CNDP2, CNGA4, CNIH3, CNIH4, CNNM2, CNOT2, CNOT3, CNOT4, CNOT6L, CNOT7, CNOT8, CNOT9, CNPPD1, CNTRL, COA4, COA6,
COASY, COG3, COG5, COG6, COG8, COL1A1, COMMD1, COMMD10, COMMD3, COMMD6, COMMD9, COPA, COPB2, COPE, COPG1, COPS2, COPS7A, COQ10A, COQ5, COQ6, COQ9, CORO7, COX14, COX15, COX17,
COX5A, COX6A1, COX7A2, COX7A2L, COX8A, COXFA4, CPAMD8, CPAP, CPD, CPEB4, CPNE1, CPNE8, CPOX, CPSF1, CPSF2, CPSF3, CPSF4, CPT2, CPVL, CRACD, CRACR2B, CRAT, CRB3, CRCP, CREB1,
CREB3, CREB3L2, CRELD1, CREM, CRIPAK, CRKL, CRNKL1, CRY1, CRYBG2, CRYZL1, CSK, CSNK1D, CSNK1G1, CSNK1G3, CSNK2A2, CSNK2B, CSRP1, CSRP2, CSTF2, CSTF3, CSTPP1, CTDP1, CTPS1, CTR9, CTSA,
CTSC, CTU1, CUEDC1, CUL3, CUTC, CWC25, CXCL16, CXorf58, CXXC1, CXXC4, CYB561A3, CYB561D1, CYB561D2, CYB5D2, CYB5R4, CYC1, CYLD, CYP26B1, CYP2R1, CYP2S1, CYP39A1, CYP4F12, CYP4V2, CYP51A1, CYTH1,
CZIB, DAB2IP, DACT3, DALRD3, DAP3, DAPK3, DARS2, DAXX, DAZAP1, DBF4B, DBP, DBR1, DBT, DCAF1, DCAF10, DCAF16, DCAF17, DCAF4, DCAF6, DCAF7, DCAF8, DCAKD, DCBLD2, DCK, DCLRE1C,
DCP1A, DCP2, DCPH1, DCTN2, DCTN6, DCUN1D4, DCUN1D5, DDA1, DDB1, DDHD1, DDI2, DDIT4, DDOST, DDR1, DDX1, DDX18, DDX19B, DDX21, DDX23, DDX25, DDX27, DDX39A, DDX3X, DDX42, DDX43,
DDX46, DDX49, DDX52, DDX54, DDX55, DDX6, DDX60L, DEDD, DEDD2, DELE1, DENND2C, DENND2D, DENND4B, DENR, DEPDC7, DERA, DERL1, DET1, DFFA, DGCR6L, DGCR8, DGKA, DGKE, DGKG, DGKH,
DGKZ, DGUOK, DHCR7, DHDDS, DHFR, DHFR2, DHODH, DHPS, DHTKD1, DHX15, DHX30, DHX34, DHX35, DHX38, DHX8, DIMT1, DIPK2A, DIS3, DIS3L2, DIXDC1, DKKL1, DLD, DLEU1, DLG2, DLG4,
DLL1, DMAC2, DMKN, DMTF1, DMXL1, DNA2, DNAAF11, DNAAF19, DNAAF4, DNAH2, DNAH7, DNAI4, DNAI7, DNAJA1, DNAJA2, DNAJA3, DNAJB1, DNAJB11, DNAJB2, DNAJB4, DNAJB5, DNAJB9, DNAJC1, DNAJC18, DNAJC19,
DNAJC2, DNAJC21, DNAJC24, DNAJC28, DNAJC4, DNAJC5, DNAJC7, DNAJC8, DNM2, DNMBP, DNMT1, DNPH1, DOC2A, DOLK, DOP1B, DPCD, DPH1, DPH2, DPH5, DPM1, DPM3, DPP8, DPY30, DRAM2, DRC3,
DRC9, DRG1, DRG2, DSE, DSTYK, DTWD1, DTX3L, DTX4, DUS2, DUSP12, DUSP6, DUSP7, DVL2, DXO, DYM, DYNC1I2, DYNC2I2, DYNC2LI1, DYNLL1, DYNLRB1, DYRK2, DYRK3, DYRK4, DZIP1L, E2F1,
E2F2, E2F4, E4F1, EAF2, EBAG9, EBF1, EBNA1BP2, ECH1, EDC3, EDEM3, EDRF1, EEA1, EEF1AKMT2, EEF1E1, EEF1E1-BLOC1S5, EEPD1, EFCAB11, EFCAB13, EFCAB5, EFCAB6, EFEMP2, EFHB, EFL1, EFR3B, EFTUD2,
EGLN3, EGR1, EGR3, EHD1, EHD2, EHMT2, EID1, EIF1AD, EIF2A, EIF2AK1, EIF2AK3, EIF2AK4, EIF2B2, EIF2S3, EIF3B, EIF3D, EIF3I, EIF3J, EIF3L, EIF3M, EIF4A1, EIF4A2, EIF4E2, EIF4EBP3, EIF4ENIF1,
EIF4G2, EIF4H, EIF5, EIF5A, EIPR1, ELAC2, ELK4, ELL2, ELL3, ELMO3, ELMOD2, ELMOD3, ELOVL1, ELP1, ELP2, ELP3, EMC1, EMC10, EMC2, EMC4, EMC7, EMC9, EME1, EML2, EML6,
EMP2, EMSY, EMX1, ENC1, ENDOG, ENGASE, ENKUR, ENO1, ENO3, ENOX2, ENPP3, ENTR1, ENY2, EOLA1, EP300, EP400P1, EPB41L4A, EPCAM, EPHA1, EPHB3, EPHB4, EPM2AIP1, EPN1, EPS8L3, ERAP1,
ERBB2, ERCC1, ERCC6, ERCC6L2, ERG, ERGIC3, ERI1, ERI2, ERICH6, ERLIN2, ERLN, ESPL1, ESR2, ESRP2, ESRRA, ESS2, ESYT1, ESYT2, ETAA1, ETFA, ETFRF1, ETNK1, ETS2, ETV1, ETV4,
ETV5, EVA1C, EVI5, EWSR1, EXD2, EXOC2, EXOC5, EXOC7, EXOSC1, EXOSC10, EXOSC2, EXOSC3, EXOSC4, EXOSC5, EXOSC6, EXOSC8, EXPH5, EXTL2, EXTL3, EYA3, FADS1, FADS2, FADS3, FAHD1, FAM110A,
FAM114A2, FAM117A, FAM117B, FAM13B, FAM161B, FAM174A, FAM177A1, FAM187A, FAM216A, FAM221B, FAM227B, FAM3D, FAM53C, FAM76B, FAM81A, FAN1, FANCC, FANCE, FANCG, FANCI, FAR1, FASTK, FASTKD2, FASTKD3, FASTKD5,
FBF1, FBL, FBP1, FBRS, FBXL12, FBXL13, FBXL14, FBXL16, FBXL5, FBXL8, FBXO16, FBXO31, FBXO34, FBXO36, FBXO38, FBXO41, FBXO45, FBXO5, FBXO7, FBXW11, FDX2, FEM1A, FEM1B, FEM1C, FERMT1,
FGD6, FGFR1, FHDC1, FHIP1A, FHOD1, FICD, FIGNL1, FIP1L1, FIRRM, FITM2, FIZ1, FKBP11, FKBP15, FKBP2, FKBP4, FKBPL, FLAD1, FLCN, FLII, FLOT1, FLVCR1, FLVCR2, FMNL3, FN3K, FNBP4,
FNDC3B, FNTA, FNTB, FOS, FOSB, FOSL1, FOXJ3, FOXN2, FOXN3, FOXP1, FOXP2, FOXP4, FOXQ1, FOXRED1, FPGS, FRMD5, FRS3, FSAF1, FSD1L, FTO, FTSJ1, FUBP1, FUBP3, FURIN, FUS,
FXYD5, FYRD1, FZD1, FZD9, FZR1, G6PC3, GABARAP, GAD1, GADD45GIP1, GALE, GALK2, GALNT12, GANC, GAPDH, GAR1, GARIN5A, GAS2L3, GATA6, GATAD1, GATAD2A, GATC, GATM, GBA1, GBA2, GCA,
GCC2, GCDH, GCHFR, GCLC, GDAP1, GDAP2, GDE1, GDF15, GDF5, GDF9, GDPD1, GDPGP1, GEMIN2, GEMIN5, GEMIN6, GET4, GFM1, GFM2, GFOD2, GFUS, GGA1, GGCX, GGNBP2, GGPS1, GHR,
GID4, GIGYF2, GIN1, GINS3, GIPC2, GIT2, GLCCI1, GLDN, GLI1, GLMN, GLO1, GLOD4, GLRX3, GLRX5, GLS2, GLT8D1, GLYCTK, GMCL1, GMEB1, GMNN, GNAL, GNB2, GNG2, GNPAT, GNPDA2,
GNS, GOLGA2, GOLGA3, GOLGA4, GOLIM4, GOLM2, GON4L, GON7, GORAB, GORASP2, GOSR2, GOT2, GPAM, GPATCH11, GPATCH3, GPATCH8, GPBP1, GPCPD1, GPHN, GPI, GPN2, GPN3, GPR108, GPR137, GPR146,
GPR155, GPR19, GPR3, GPR35, GPR39, GPR63, GPRC5A, GPSM3, GPT2, GPX1, GRB7, GRHL3, GRHPR, GRK4, GRN, GRPEL1, GRPEL2, GSDMD, GSE1, GSK3A, GSPT1, GSR, GSTO1, GSTO2, GSTZ1,
GTF2E2, GTF2H1, GTF2H4, GTF2H5, GTF2I, GTF3A, GTF3C1, GTF3C2, GTF3C4, GTF3C5, GTF3C6, GTPBP1, GTPBP2, GTPBP4, GTPBP8, GTSE1, GUF1, GUK1, GULP1, GUSB, GVQW3, GZF1, H1-5, H2AC21, H2AX,
H2AZ2, H2BC15, H2BC4, H3-3A, H3C1, H4C1, HACD1, HACD2, HACD3, HACL2, HADH, HAGH, HARBI1, HARS1, HARS2, HAS3, HAUS2, HAUS5, HAUS6, HAUS8, HCFC1, HDAC11, HDAC2, HDAC3, HDAC4,
HDAC6, HDAC7, HDDC2, HDGFL2, HDHD5, HEATR1, HEATR5A, HEATR5B, HEBP1, HECTD1, HEG1, HELB, HELLS, HELQ, HEMK1, HENMT1, HEPH, HERC1, HERC3, HERPUD1, HERPUD2, HIF1AN, HIF3A, HILPDA, HINFP,
HINT1, HIPK1, HIRA, HLA-DMA, HLCS, HM13, HMBS, HMGA1, HMGB1, HMGB2, HMGCL, HMGCR, HMGCS1, HMGXB3, HMOX2, HNRNPAB, HNRNPH1, HNRNPL, HNRNPR, HNRNPU, HNRNPUL1, HNRNPUL2, HNRNPUL2-BSCL2, HOMER1, HOXA1,
HOXA13, HOXA3, HOXA4, HOXA9, HOXB6, HPCAL1, HPS3, HPS4, HPS5, HPS6, HPSE, HR, HRH1, HS3ST1, HSCB, HSD11B1L, HSD17B10, HSD17B2, HSD17B4, HSD17B6, HSDL2, HSH2D, HSP90B1, HSPA1A, HSPA1B,
HSPBAP1, HSPBP1, HSPD1, HSPE1, HSPE1-MOB4, HTRA2, HYAL2, HYCC1, HYKK, ICE1, ICMT, ID2, IDH1, IDH3A, IDI1, IDS, IER2, IER5, IFRD1, IFT172, IFT22, IFT25, IFT27, IFT38, IFT46,
IFT56, IFT70A, IFT70B, IFT74, IFT81, IFTAP, IGDCC4, IGF2BP3, IGFL4, IGFLR1, IGSF9, IL17RC, IL20RA, IL23A, IL4I1, IL5, ILF3, ILK, IMMP2L, IMPA1, IMPA2, IMPDH2, INAFM1, ING1, ING3,
ING4, INHBA, INO80, INPP1, INPP5F, INSR, INTS14, INTS2, INTS6, IP6K1, IP6K2, IPO11, IPO13, IPPK, IQCB1, IQCH, IREB2, IRF2BP1, IRF2BP2, IRF2BPL, ISG20L2, ISL2, ISOC1, ISY1, ITFG2,
ITGA2, ITGA3, ITGA7, ITGB1BP1, ITIH4, ITPA, ITPKA, ITPR1, ITSN1, IVD, IVNS1ABP, JADE1, JADE2, JAG1, JAGN1, JARID2, JKAMP, JMJD6, JPT1, JUN, JUNB, KANK1, KANSL1L, KANSL2, KANSL3,
KAT6B, KAT7, KATNIP, KAZALD1, KBTBD2, KBTBD4, KBTBD6, KBTBD7, KBTBD8, KCNC3, KCNG3, KCNIP2, KCNJ11, KCNK5, KCNQ4, KCTD11, KCTD13, KCTD18, KCTD2, KCTD21, KCTD7, KCTD9, KDM1B, KDM2A, KDM3A,
KDM4B, KDM4C, KDM8, KGD4, KIAA1191, KIAA1328, KIAA1586, KIF20B, KIF27, KIF3A, KIFBP, KIFC1, KLC2, KLC4, KLF4, KLF6, KLHDC4, KLHDC8B, KLHL12, KLHL22, KLHL23, KLHL26, KLHL28, KLHL32, KLHL8,
KLK10, KLRG1, KMT2B, KMT2E, KMT5C, KPNA2, KPNA4, KPNB1, KPTN, KRT7, KRT8, KTI12, KYAT3, L3HYPDH, L3MBTL2, L3MBTL4, LACTB, LACTB2, LAMA3, LAMTOR1, LAMTOR2, LAMTOR4, LAMTOR5, LAP3, LARP1,
LATS1, LBHD1, LBR, LCN12, LCORL, LDAH, LDHA, LDHD, LEMD2, LEMD3, LENG1, LENG8, LETM1, LETM2, LETMD1, LFNG, LGR5, LGR6, LHX1, LIMA1, LIMD1, LIMK2, LIMS1, LIN37, LIN52,
LIN54, LIN7B, LIN7C, LINC03040, LLGL2, LMAN2, LMAN2L, LMBR1, LMBRD2, LMF2, LMNA, LMNTD1, LMO4, LNP1, LNX2, LONP1, LONP2, LPAR5, LPCAT3, LPCAT4, LRBA, LRFN2, LRIF1, LRP1, LRP1B,
LRP6, LRPPRC, LRR1, LRRC23, LRRC40, LRRC41, LRRC42, LRRC8B, LRRFIP2, LRRK1, LSG1, LSM1, LSM10, LSM4, LSM5, LSM8, LSR, LTA4H, LTAP1, LTB4R2, LTBP3, LTBP4, LTBR, LUC7L3, LY75,
LYPD6, LYRM2, LYSMD3, LZIC, LZTR1, LZTS2, M6PR, MACC1, MACF1, MAEA, MAF1, MAFK, MAGED2, MAGIX, MAGOHB, MAIP1, MAK16, MAL2, MAN1A2, MAN1B1, MAN2A2, MANF, MAP1A, MAP1LC3B, MAP2K1,
MAP2K3, MAP2K7, MAP3K14, MAP3K3, MAP3K7, MAP3K8, MAP4, MAP4K2, MAP4K3, MAPK10, MAPK14, MAPK1IP1L, MAPK7, MAPK8, MAPK8IP3, MAPKAPK3, MAPKBP1, MARCHF6, MARCHF7, MARCHF9, MARK2, MAST3, MAST4, MAT2A, MAT2B,
MATCAP1, MAU2, MAX, MAZ, MBD1, MBD3, MBD6, MBNL1, MBTPS1, MCC, MCCC1, MCCC2, MCM3, MCM5, MCM6, MCM7, MCMBP, MCOLN1, MCOLN2, MCRS1, MCUB, MDH1, MDH1B, MDH2, MDP1,
MEAF6, MECOM, MED1, MED11, MED16, MED20, MED22, MED29, MED30, MED31, MED8, MED9, MEF2A, MEF2B, MEIS1, MEIS2, MEST, MET, METAP1, METAP1D, METTL15, METTL18, METTL21A, METTL23, METTL25B,
METTL2A, METTL2B, METTL4, METTL8, METTL9, MFAP1, MFAP3, MFF, MFN1, MFSD1, MFSD11, MFSD12, MGAT1, MGAT5, MGME1, MGRN1, MGST3, MIA2, MIA3, MICAL2, MICAL3, MICOS10, MICOS10-NBL1, MICOS13, MICU1,
MIDN, MIEF1, MIEF2, MIF, MIMS1, MINDY1, MIOS, MIPOL1, MIS18A, MIS18BP1, MITD1, MKLN1, MKRN1, MKRN2, MKS1, MLH1, MLKL, MLLT3, MLST8, MLXIPL, MMACHC, MMP11, MMS22L, MMUT, MNT,
MOB4, MOCOS, MOCS2, MOCS3, MOK, MON1A, MON1B, MON2, MORC3, MORN4, MOSMO, MOSPD3, MOV10, MOXD1, MPC2, MPHOSPH8, MPI, MPLKIP, MPND, MPPE1, MPV17, MPV17L2, MPZL1, MRFAP1L1, MRM1,
MRM3, MRNIP, MRPL1, MRPL12, MRPL13, MRPL15, MRPL16, MRPL17, MRPL18, MRPL19, MRPL2, MRPL20, MRPL24, MRPL27, MRPL30, MRPL33, MRPL34, MRPL4, MRPL40, MRPL43, MRPL45, MRPL46, MRPL48, MRPL50, MRPL55,
MRPS10, MRPS11, MRPS14, MRPS15, MRPS17, MRPS18A, MRPS18C, MRPS23, MRPS25, MRPS27, MRPS30, MRPS31, MRPS33, MRRF, MRS2, MRTO4, MSH2, MSH3, MSL1, MSL3, MSMP, MSRB2, MST1, MST1R, MSTO1,
MSX1, MSX2, MTA2, MTBP, MTERF1, MTERF4, MTFR1L, MTFR2, MTHFD2, MTHFD2L, MTHFS, MTIF3, MTMR11, MTMR12, MTMR14, MTNAP1, MTO1, MTR, MTRR, MTTP, MTUS1, MTX1, MUC1, MUL1, MUS81,
MVB12A, MVK, MXD1, MXD3, MYBPC1, MYC, MYCBP, MYCL, MYH9, MYL11, MYL12A, MYL6B, MYNN, MYO15B, MYO18A, MYO1E, MYO5B, MYO9A, MYO9B, MYOF, MYORG, MZT1, MZT2A, NAA15, NAA16,
NAA20, NAA25, NAA30, NAA35, NAA60, NAB1, NABP1, NACA, NADK2, NAE1, NAF1, NAGA, NAGLU, NAGPA, NAIF1, NAMPT, NAP1L4, NAPA, NAPEPLD, NAPG, NAPRT, NARS1, NBEAL1, NBEAL2, NCAPG
